SNORD27 (Homo sapiens): relations recorded in curated interaction databases

SNORD27 interacts with RNA18S5 (IntAct) [PMID 27184079]; TNIP2 (BioGRID) [PMID 27609421].